Curated Gene Ontology annotations of one organism
Evidence codes: EXP inferred from experiment

hyaluronate lyase activity (molecular function, GO:0030340)
- tchly8B (Hyaluronate lyase): enables, EXP PMID:33561520

Organism: Thermasporomyces composti
